Disease: Bardet-Biedl syndrome 12
Species: Rattus norvegicus
Database: Rat Genome Database disease ontology annotations
Description: A Bardet-Biedl syndrome that has material basis in homozygous or compound heterozygous mutation in the BBS12 gene on chromosome 4q27.
Identifier: DOID:0110134
Synonyms: Bardet-Biedl syndrome type 12; BBS12; BBS12-related ciliopathy; BBS12-related condition
Parent terms: is a Bardet-Biedl syndrome
Evidence codes: ISO sequence orthology

Genes annotated directly (1):
- Bbs12 (Bardet-Biedl syndrome 12): ISO from CTD; ISO from OMIM; ISO from ClinVar PMID:17160889
